# U2AF complex

Organism: Gallus gallus
Source: Gene Ontology annotations
Aspect: cellular component
Evidence codes: IBA biological aspect of ancestor; IEA electronic annotation

A heterodimeric protein complex consisting of conserved large and small U2AF subunits that contributes to spliceosomal RNA splicing by binding to consensus sequences at the 3' splice site. U2AF is required to stabilize the association of the U2 snRNP with the branch point.

Genes annotated directly (2):
- U2AF1 (U2 small nuclear RNA auxiliary factor 1): part of, IEA; IBA
- ZRSR2 (zinc finger CCCH-type, RNA binding motif and serine/arginine rich 2): part of, IEA; IBA

Identifier: GO:0089701
Synonyms: U2 accessory factor; U2AF
Parent terms: is a nuclear protein-containing complex
